Organism: Mus musculus
Source: miEAA, miRWalk GO mature

microRNAs (7):
mmu-miR-136-5p, mmu-miR-15a-5p, mmu-miR-181a-5p, mmu-miR-301b-3p, mmu-miR-425-5p, mmu-miR-541-5p, mmu-miR-7b-5p

microRNA set: GO0000132 establishment of mitotic spindle orientation
